fibroblast growth factor receptor signaling pathway (GO:0008543)
Caenorhabditis elegans, WormEnrichr library GO Biological Process GeneRIF

Set type: genes linked to the term through PubMed papers that mention both

Genes (9):
- egl-15 (Myoblast growth factor receptor egl-15;receptor protein-tyrosine kinase)
- egl-17 (uncharacterized protein)
- ilcr-2 (Interleukin cytokine receptor-related protein 2)
- klo-1 (Glycoside hydrolase family 1 protein)
- klo-2 (Glycoside hydrolase family 1 protein)
- let-756 (Protein let-756)
- unc-52 (Basement membrane proteoglycan;Basement membrane-specific heparan sulfate proteoglycan core protein;Ig-like domain-containing protein)
- vang-1 (Vang-like protein)
- vrk-1 (Serine/threonine-protein kinase VRK1)
